Organism: Homo sapiens
Source: LncTarD

Positively regulated targets (2):
- BRMS1L (BRMS1 like transcriptional repressor): Breast cancer, ceRNA(miR-155-3p), cell growth(-);cell metastasis(+);cell invasion(+);cell migration(+);apoptosis process(-); PMID 32694943
- SATB2 (SATB homeobox 2): Colorectal cancer, epigenetic regulation, cancer progression(-);cell proliferation(-);cell migration(-);cell invasion(-); Colorectal cancer, DNA methylation, cell metastasis(-); PMID 30858153, 31492160

Negatively regulated targets (1):
- SNAI1 (snail family transcriptional repressor 1): Colorectal cancer, epigenetic regulation, cancer progression(-);cell proliferation(-);cell migration(-);cell invasion(-); PMID 30858153

Regulator (lncRNA or gene): SATB2-AS1 (SATB2 antisense RNA 1)
